# hydro-lyase activity

Organism: Drosophila melanogaster
Source: Gene Ontology annotations
Aspect: molecular function
Evidence codes: IBA biological aspect of ancestor; IEA electronic annotation

Catalysis of the cleavage of a carbon-oxygen bond by elimination of water.

Genes annotated directly (4):
- CARPB (Carbonic anhydrase-related protein B): enables, IBA
- CARPA (Carbonic anhydrase-related protein A): enables, IBA
- Naxd (NAD(P)HX dehydratase): enables, IEA
- CG6984 (uncharacterized protein): enables, IBA

Further genes annotated to more specific terms (43):
CAH13 CAH15 Fum3 CAH7 Mfe2 CAH2 Eno CG14881 CG8778 Uros2 Uros1 CAH6 Pbgs Pcd mAcon1 Echs1 CAH4 HIPP1 Gmd Fum1 CG2794 Cbs CAHbeta FASN1 mAcon2
CAH1 CAH3 CAH14 Fum4 CAH5 CG11134 Hacd2 CAH8 CAH16 Irp-1B Hacd1 FASN3 DJ-1alpha Fum2 FASN2 Irp-1A CAH9 Mtpalpha

Identifier: GO:0016836
Parent terms: is a carbon-oxygen lyase activity
Child terms with annotated genes: aconitate hydratase activity (4); carbonate dehydratase activity (16); cystathionine beta-synthase activity (1); enoyl-CoA hydratase activity (9); fumarate hydratase activity (4); methylglutaconyl-CoA hydratase activity (1); phosphopyruvate hydratase activity (1); porphobilinogen synthase activity (1); pseudouridylate synthase activity (1); uroporphyrinogen-III synthase activity (2); 4-alpha-hydroxytetrahydrobiopterin dehydratase activity (1); GDP-mannose 4,6-dehydratase activity (1); (3R)-hydroxyacyl-[acyl-carrier-protein] dehydratase activity (4); glyoxalase III activity (1); methylthioribulose 1-phosphate dehydratase activity (1); ATP-dependent NAD(P)H-hydrate dehydratase activity (1)
